microRNA set: positive regulation of single strand break repair (GO:1903518)
Species: Homo sapiens
Database: miEAA, GO Annotations indirect mature

microRNAs (85):
hsa-let-7a-5p, hsa-miR-1225-3p, hsa-miR-1225-5p, hsa-miR-1229-5p, hsa-miR-1253, hsa-miR-125b-5p, hsa-miR-128-3p, hsa-miR-129-1-3p, hsa-miR-129-2-3p, hsa-miR-1301-3p, hsa-miR-1303, hsa-miR-130a-3p, hsa-miR-130b-3p, hsa-miR-142-3p, hsa-miR-149-5p, hsa-miR-186-5p, hsa-miR-193b-3p, hsa-miR-21-5p, hsa-miR-216b-5p, hsa-miR-221-5p, hsa-miR-223-3p, hsa-miR-301a-3p, hsa-miR-301b-3p, hsa-miR-302a-3p, hsa-miR-302b-3p,
hsa-miR-302c-3p, hsa-miR-302d-3p, hsa-miR-302e, hsa-miR-30b-5p, hsa-miR-31-5p, hsa-miR-3123, hsa-miR-3128, hsa-miR-3189-3p, hsa-miR-335-5p, hsa-miR-339-5p, hsa-miR-34a-5p, hsa-miR-3529-5p, hsa-miR-365a-5p, hsa-miR-365b-5p, hsa-miR-3666, hsa-miR-372-3p, hsa-miR-373-3p, hsa-miR-375-3p, hsa-miR-379-5p, hsa-miR-3925-5p, hsa-miR-4295, hsa-miR-4451, hsa-miR-4475, hsa-miR-4536-5p, hsa-miR-454-3p,
hsa-miR-4650-3p, hsa-miR-4670-3p, hsa-miR-4687-5p, hsa-miR-4696, hsa-miR-4775, hsa-miR-4799-5p, hsa-miR-484, hsa-miR-519a-3p, hsa-miR-519b-3p, hsa-miR-519c-3p, hsa-miR-520a-3p, hsa-miR-520b-3p, hsa-miR-520c-3p, hsa-miR-520d-3p, hsa-miR-520e-3p, hsa-miR-555, hsa-miR-5700, hsa-miR-574-5p, hsa-miR-577, hsa-miR-580-3p, hsa-miR-6077, hsa-miR-6079, hsa-miR-615-3p, hsa-miR-619-3p, hsa-miR-6770-5p,
hsa-miR-6779-3p, hsa-miR-6809-5p, hsa-miR-6867-5p, hsa-miR-7-5p, hsa-miR-708-5p, hsa-miR-7851-3p, hsa-miR-8073, hsa-miR-874-3p, hsa-miR-92b-3p, hsa-miR-93-3p
